Organism: Macaca mulatta
Source: Gene Ontology annotations
Aspect: molecular function
Evidence codes: IBA biological aspect of ancestor; IEA electronic annotation

Genes annotated directly (2):
- MSH6 (mutS homolog 6): contributes to, IBA; IEA | enables, IEA
- MSH2 (mutS homolog 2): enables, IEA | contributes to, IBA; IEA

Genes annotated directly: enables, IEA (14):
- RAD51 (RAD51 recombinase)
- RAD51C (RAD51 paralog C)
- MSH4 (mutS homolog 4)
- PMS1 (PMS1 homolog 1, mismatch repair system component)
- XRCC3 (X-ray repair cross complementing 3)
- MLH3 (mutL homolog 3)
- RAD51D (RAD51 paralog D)
- ERCC6 (ERCC excision repair 6, chromatin remodeling factor)
- RAD51B (RAD51 paralog B)
- MLH1 (mutL homolog 1)
- PMS2 (PMS1 homolog 2, mismatch repair system component)
- XRCC2 (X-ray repair cross complementing 2)
- MSH3 (mutS homolog 3)
- MSH5 (mutS homolog 5)

GO term: ATP-dependent DNA damage sensor activity
A molecule that recognises toxic DNA structures, and initiates a signaling response, driven by ATP hydrolysis.
Identifier: GO:0140664
Synonyms: ATP-dependent DNA damage sensing activity
Parent terms: is a ATP-dependent activity, acting on DNA; is a DNA damage sensor activity
